Organism: Schizosaccharomyces pombe
Source: PomBase single-locus phenotype annotations

Genes whose perturbation gives this phenotype (3):
- atp3 (F1-ATPase gamma subunit atp3): atp3-R282C (amino_acid_mutation, Not assayed or wild type, quantitative PCR) PMID:41068765
- msp1 (dynamin family GTPase Msp1): msp1delta (deletion, microscopy) PMID:9790976
- mts4 (proteasome regulatory particle base subunit RPN1): ptp1-1 (amino_acid_mutation, Not assayed or wild type, quantitative PCR) PMID:41068765

Phenotype: mtDNA absent from cell
A cell phenotype observed in the vegetative growth phase of the life cycle in which the amount of mitochondrial DNA measured in a cell is too low to detect.
Identifier: FYPO:0003881
Synonyms: absent mtDNA; mitochondrial DNA absent from cell; mtDNA absent from cell during vegetative growth
Parent terms: is a substance absent from cell during vegetative growth; is a decreased cellular mtDNA level
